Organism: Homo sapiens
Source: DisGeNET, all sources
Class: Neoplastic Process

Score 0.1 to 0.3 (4):
- NF2 (NF2, moesin-ezrin-radixin like (MERLIN) tumor suppressor)
- PGR (progesterone receptor)
- TP53 (tumor protein p53)
- EPB41L3 (erythrocyte membrane protein band 4.1 like 3)

Score below 0.1, mostly text-mined (400):
VEGFA, SST, TERT, CDKN2A, MIB1, MKI67, CTNNB1, CTSB, ESR1, MMP9, STAT3, LOC110806263, AKT1, CASP3, GSTT1, MB, MIA2, MTHFR, SMARCB1, SMARCE1, SSTR2, BAP1, ATM, CASP8, EGF,
EGFR, MEN1, MMP2, MTRR, PDGFB, MAPK1, MAPK3, PTGS2, PTPRJ, TIMP1, TIMP2, ACKR3, NDRG2, ACTB, AHR, APC, AQP1, AQP4, CCK, CCND2, CTAG1B, DNMT1, EIF4A2, EPHB2, ERBB2,
ETV6, FOXM1, FOS, GSTM1, GSTP1, HOXA9, HTC2, IGF2, IL1B, IL6, LEPR, MDM2, KMT2A, MUC1, MYCN, PIK3CA, PIK3CB, PIK3CD, PIK3CG, PLAU, PLG, PTGDS, CCL2, CXCL12, SPARC,
SPP1, TAT, TGFB1, TOP2A, TP73, UBE2D1, XRCC1, YWHAZ, CXCR4, MLLT10, NHERF1, CXCR6, HPGDS, CD274, SUFU, CD276, ARHGAP24, MINDY4, TRAF7, TCHP, CTAG1A, MIR200A, MIR219A1, MIR224, H3P10,
NAT2, ABCA2, ADCYAP1R1, AP1B1, AP2B1, AGTR2, ALDH1A3, ALOX5, ANG, ANPEP, KLK3, FAS, AQP5, AREG, ARNT, ATP5F1B, BCL2, BCL6, BCR, BMP4, BRCA1, BRCA2, BSG, CAPN5, CA9,
RUNX3, CCNB1, CD9, CD34, CD44, CD68, CD70, CDK1, CDH1, CDKN1C, CDKN2B, CDKN2C, CENPF, CETN2, CETN3, CFL1, CKS2, CCR6, CMM, CNR1, KLF6, CPA1, CSF3, CST3, CSTB,
CCN2, CTLA4, CTSL, CX3CR1, CXADR, CYC1, CYP1A1, CYP1B1, CYP2D6, CYP19A1, DAB2, DCC, DCT, DCX, GADD45A, DEFA5, DHCR24, DRD1, DUSP2, DVL3, EDN1, EIF4A1, EIF4E, EIF4G1, ELAVL1,
ELAVL4, EPB41, EPHA1, EPO, ERCC2, ERCC4, ETFA, FASN, FCER1G, FGF2, FGFR1, FGFR3, FOLR1, MTOR, GAPDH, GFAP, GH1, GNRH1, GOT2, GPX1, GRB2, NR3C1, GSTM3, HLA-A, HLA-DQB1,
HLA-DRB1, HNRNPC, HOXA@, HOXA3, HOXA7, HOXD@, HPRT1, HES1, HSF1, TNC, IFNA2, IFNB1, IGF1, IGF1R, IGFBP7, INS, JAK1, KDR, KIF11, KRAS, STMN1, LEP, LGALS1, LGALS3, CYP4F3,
SMAD1, SMAD4, MDK, MDM4, MEIS1, MGMT, MIF, MLH1, ABCC1, MSH2, MSH3, MT-CO1, MT-CO2, MUTYH, MYC, NBN, NF1, NFKB1, NME1, NOS1, ODC1, OGN, OPHN1, PAX5, PCNA,
ABCB1, PLA2G1B, PLAUR, POLD1, PON1, PPARA, PPID, PTPA, PRELP, PRKCD, PRLR, PROP1, PTBP1, PTCH1, PTEN, PTGER4, PTGS1, PTK2, PTX3, RAC1, RANBP2, RB1, S100A1, S100B, SET,
SFRP1, SGK1, PMEL, SMO, FSCN1, SOAT1, SOD3, SP100, ZEB1, TCF12, TCN2, TGFB3, TGM2, THBS1, TIMP3, TJP1, TLR4, TNF, TRP-AGG2-6, TXNRD1, UBE2I, VDAC2, VDR, VHL, VIM,
TRPV1, WRN, WT1, XDH, XRCC3, PRDM2, MAFK, PSCA, TCL1A, ARID1A, TAGLN2, RASAL1, PPM1D, LGR5, PSMG1, TNKS, IL18R1, PROM1, AIP, LARGE1, SRSF11, KLF4, CD163, EEF1E1, AKAP12,
HNRNPDL, TSPAN2, PPIF, EBI3, ZNF197, DLC1, YAP1, TXNIP, OGA, NES, RALBP1, UBE2C, CORO1A, RASSF1, CHEK2, SYNM, RPL13A, SRRM2, TSPAN12, SNHG1, CADM1, EGFL6, TIPARP, RBMS3, TMEM97,
BICRA, KCNIP3, ATRAID, LAMTOR1, SMG8, MEG3, NDC1, DIABLO, PNO1, ADAMTSL3, TXNDC16, CXCL16, TRPV4, LRRC4, VSIR, PDLIM2, NDRG4, WNK2, HMGN5, RHBDF2, ARMC5, KCNH6, SESN2, BRIP1, DOT1L,
MAK16, NEK9, MTDH, AZIN2, PRAP1, TPPP2, RBM45, PLB1, CDC50B, IDO2, TUBB, C10orf53, GADL1, MIR145, MIR190A, MIR205, MIR21, MIR29C, MIR34A, MIR335, H3P12, PGR-AS1, MTCO2P12, MNS16A, H3P47

Disease: Meningioma, benign, no ICD-O subtype
UMLS: C1762616
